Gene set: VENETOCLAX
Species: Homo sapiens
Database: Harmonizome dataset DGIdb Drug Targets 2026
Link: https://dgidb.org/results?searchType=drug&searchTerms=VENETOCLAX
Set type: drug
Association: protein-drug associations by data aggregation and curation
Measurement: association by data aggregation

Genes (27):
- IGH (immunoglobulin heavy locus)
- IDH2 (isocitrate dehydrogenase (NADP(+)) 2)
- NPM1 (nucleophosmin 1)
- BCL2L2 (BCL2 like 2)
- BCL2 (BCL2 apoptosis regulator)
- KDM6A (lysine demethylase 6A)
- SMARCA4 (SWI/SNF related BAF chromatin remodeling complex subunit ATPase 4)
- BCL2L1 (BCL2 like 1)
- FLT3 (fms related receptor tyrosine kinase 3)
- KMT2A (lysine methyltransferase 2A)
- SLCO1B3 (solute carrier organic anion transporter family member 1B3)
- CYP3A5 (cytochrome P450 family 3 subfamily A member 5)
- NRAS (NRAS proto-oncogene, GTPase)
- ATM (ATM serine/threonine kinase)
- IDH1 (isocitrate dehydrogenase (NADP(+)) 1)
- BRAF (B-Raf proto-oncogene, serine/threonine kinase)
- KIT (KIT proto-oncogene, receptor tyrosine kinase)
- ALK (ALK receptor tyrosine kinase)
- ABCG2 (ATP binding cassette subfamily G member 2 (JR blood group))
- PTEN (phosphatase and tensin homolog)
- SLCO1B1 (solute carrier organic anion transporter family member 1B1)
- ABL1 (ABL proto-oncogene 1, non-receptor tyrosine kinase)
- TP53 (tumor protein p53)
- PIK3CA (phosphatidylinositol-4,5-bisphosphate 3-kinase catalytic subunit alpha)
- ABCB1 (ATP binding cassette subfamily B member 1)
- CYP2C19 (cytochrome P450 family 2 subfamily C member 19)
- CYP3A4 (cytochrome P450 family 3 subfamily A member 4)
